# glial cell differentiation (GO:0010001)

Organism: Drosophila melanogaster
Source: FlyEnrichr library GO Biological Process GeneRIF Predicted zscore
Set type: genes predicted for the term from their co-expression with genes already linked to it

Genes (60):
dlp, hbs, Inx2, bowl, fra, Tollo, emc, EcR, salm, wnd, Nrx-IV, Inx3, aPKC, noc, shg, Nrg, PlexA, psq, Ptp10D, TBPH, Cip4, fj, Psi, ci, ogre,
sdk, trn, Ephrin, PlexB, fz2, 18w, Wnt5, nkd, chn, sinu, hid, Eph, exd, sli, pyd, ft, dally, Sxl, AGO1, vn, S, N, Delta, grn, CtBP,
fz, hth, robo2, jing, ec, Egfr, grh, ed, kug, DCP2
